Organism: Xenopus tropicalis
Source: Alliance of Genome Resources disease annotations
Evidence codes: IEA electronic annotation

Associated genes (14):
- trem2 (triggering receptor expressed on myeloid cells 2): implicated via orthology, IEA based on Trem2 (Mmu)
- bace2 (beta-secretase 2): marker via orthology, IEA based on BACE2 (Hsa)
- ubqln4 (ubiquilin 4): implicated via orthology, IEA based on Ubqn (Dme)
- ubqln1 (ubiquilin 1): implicated via orthology, IEA based on Ubqn (Dme)
- tardbp (TAR DNA binding protein): implicated via orthology, IEA based on TARDBP (Hsa), TBPH (Dme), Tardbp (Mmu)
- fus (FUS RNA binding protein): implicated via orthology, IEA based on FUS (Hsa)
- mapt (microtubule associated protein tau): implicated via orthology, IEA based on MAPT (Hsa), ptl-1 (Cel), tau (Dme)
- c1h9orf72 (chromosome 1 C9orf72 homolog): implicated via orthology, IEA based on alfa-1 (Cel)
- vcp (valosin containing protein): implicated via orthology, IEA based on TER94 (Dme), Vcp (Mmu)
- map4 (microtubule associated protein 4): implicated via orthology, IEA based on ptl-1 (Cel)
- chmp2b (charged multivesicular body protein 2B): implicated via orthology, IEA based on CHMP2B (Hsa), Chmp2b (Mmu)
- lrrk2 (leucine-rich repeat kinase 2): marker via orthology, IEA based on LRRK2 (Hsa)
- grn (granulin): implicated via orthology, IEA based on GRN (Hsa), pgrn-1 (Cel)
- nefl (neurofilament light chain): marker via orthology, IEA based on NEFL (Hsa)

Further genes annotated to more specific terms (47):
- tuba4a (tubulin alpha 4a)
- tubb6 (tubulin beta 6 class V)
- msi1 (musashi RNA binding protein 1)
- atf2 (activating transcription factor 2)
- gsto1 (glutathione S-transferase omega 1)
- hnrnpa3 (heterogeneous nuclear ribonucleoprotein A3)
- LOC100497157 (tubulin alpha-1A chain)
- map2k6 (mitogen-activated protein kinase kinase 6)
- tubb4b (tubulin beta 4B class IVb)
- anxa11 (annexin A11)
- tubb1 (tubulin beta 1 class VI)
- tuba1cl.3 (tubulin alpha 1c like, gene 3)
- tuba5 (tubulin alpha 5)
- sqstm1 (sequestosome 1)
- hnrnpab (heterogeneous nuclear ribonucleoprotein A/B)
- egf (epidermal growth factor)
- gsto2 (glutathione S-transferase omega 2)
- sncb (synuclein beta)
- psen1 (presenilin 1)
- hnrnpa2b1 (heterogeneous nuclear ribonucleoprotein A2/B1)
- msi2 (musashi RNA binding protein 2)
- psmc5 (proteasome 26S subunit, ATPase 5)
- chchd10 (coiled-coil-helix-coiled-coil-helix domain containing 10)
- tuba1cl (tubulin alpha 1c like gene 1)
- snca (synuclein alpha)
- LOC100498331 (glutathione S-transferase omega-1)
- hnmt (histamine N-methyltransferase)
- ewsr1 (EWS RNA binding protein 1)
- tubal3 (tubulin alpha like 3 gene 1)
- taf15 (TATA-box binding protein associated factor 15)
- chchd2 (coiled-coil-helix-coiled-coil-helix domain-containing 2)
- tubb3 (tubulin beta 3 class III)
- tubb2b (tubulin beta 2B class IIb)
- hnrnpd (heterogeneous nuclear ribonucleoprotein D)
- tuba1b (tubulin alpha 1b)
- tubb (tubulin beta class I)
- tuba1al (tubulin alpha 1a like)
- tuba1c (tubulin alpha 1c)
- tubb4a (tubulin beta 4A class IVa)
- fos (FBJ murine osteosarcoma viral oncogene homolog)
- tnf (tumor necrosis factor)
- chmp2a (charged multivesicular body protein 2A)
- tbk1 (TANK binding kinase 1)
- hnrnpa1 (heterogeneous nuclear ribonucleoprotein A1)
- tuba1l (tubulin alpha 1 like)
- creb1 (cAMP responsive element binding protein 1)
- tuba8 (tubulin alpha 8)

Disease: frontotemporal dementia
A dementia characterized by progressive neuronal loss predominantly involving the frontal and/or temporal lobes of the brain resulting in a gradual and progressive decline in behavior or language.
Identifier: DOID:9255
Synonyms: DDPAC; disinhibition dementia parkinsonism amyotrophy complex; Disinhibition Dementia Parkinsonism Amytrophy Complex; Familial Pick's Disease; Familial Pick Disease; FLDEM
Parent terms: is a basal ganglia disease; is a Frontotemporal Lobar Degeneration
Child terms with annotated genes: inclusion body myopathy with Paget disease of bone and frontotemporal dementia (12); frontotemporal dementia 1 (2); amyotrophic lateral sclerosis type 6 (6); amyotrophic lateral sclerosis type 15 (2); amyotrophic lateral sclerosis type 22 (11); frontotemporal dementia 2 (2); Pick's disease (17); Frontotemporal Dementia and/or Amyotrophic Lateral Sclerosis (8)
